BRIP1 (BRCA1 interacting DNA helicase 1)
Homo sapiens, RegNetwork

Targets (3):
- MLH1 (mutL homolog 1)
- BRCA1 (BRCA1 DNA repair associated)
- BARD1 (BRCA1 associated RING domain 1)
